Organism: Drosophila melanogaster
Source: Gene Ontology annotations
Aspect: biological process
Evidence codes: IDA direct assay; IEA electronic annotation

Genes annotated directly (3):
- Pde11 (Phosphodiesterase 11): involved in, IDA PMID:15673286; IEA
- Pde1c (Phosphodiesterase 1c): involved in, IDA PMID:15673286
- Pde6 (Phosphodiesterase 6): involved in, IDA PMID:15673286; IDA PMID:16232123; IDA PMID:18503409; IEA

Further genes annotated to more specific terms (14):
CG10738, CG31183, CG3216, CG33958, CG34357, CG42637, Gyc32E, Gyc76C, Gyc88E, Gyc89Da, Gyc89Db, Gycalpha99B, Gycbeta100B, Pde9

GO term: cGMP metabolic process
The chemical reactions and pathways involving cyclic GMP, guanosine 3',5'-phosphate.
Identifier: GO:0046068
Synonyms: cGMP metabolism
Parent terms: is a purine ribonucleotide metabolic process; is a cyclic purine nucleotide metabolic process
Child terms with annotated genes: cGMP biosynthetic process (13); cGMP catabolic process (1)
